microRNA set: regulation of cardiac muscle cell apoptotic process (GO:0010665)
Species: Homo sapiens
Database: miEAA, GO Annotations indirect mature

microRNAs (125):
hsa-let-7b-5p, hsa-miR-1197, hsa-miR-1207-5p, hsa-miR-1228-5p, hsa-miR-1237-3p, hsa-miR-124-3p, hsa-miR-1247-3p, hsa-miR-1253, hsa-miR-1264, hsa-miR-1277-5p, hsa-miR-1281, hsa-miR-1297, hsa-miR-1304-3p, hsa-miR-1343-3p, hsa-miR-139-3p, hsa-miR-1909-3p, hsa-miR-190a-3p, hsa-miR-1976, hsa-miR-203a-3p, hsa-miR-204-5p, hsa-miR-211-5p, hsa-miR-223-5p, hsa-miR-23a-5p, hsa-miR-23b-5p, hsa-miR-25-3p,
hsa-miR-25-5p, hsa-miR-26a-5p, hsa-miR-26b-5p, hsa-miR-29a-5p, hsa-miR-302f, hsa-miR-3140-3p, hsa-miR-3153, hsa-miR-3180, hsa-miR-3180-3p, hsa-miR-3192-3p, hsa-miR-3196, hsa-miR-32-5p, hsa-miR-342-5p, hsa-miR-34a-3p, hsa-miR-34c-3p, hsa-miR-3616-5p, hsa-miR-363-3p, hsa-miR-367-3p, hsa-miR-3689d, hsa-miR-377-5p, hsa-miR-3920, hsa-miR-4279, hsa-miR-431-5p, hsa-miR-4465, hsa-miR-4485-5p,
hsa-miR-450b-3p, hsa-miR-4521, hsa-miR-455-3p, hsa-miR-4695-3p, hsa-miR-4713-3p, hsa-miR-4722-3p, hsa-miR-4755-5p, hsa-miR-4762-3p, hsa-miR-4763-3p, hsa-miR-4772-3p, hsa-miR-4781-5p, hsa-miR-486-3p, hsa-miR-499a-3p, hsa-miR-499b-3p, hsa-miR-5006-3p, hsa-miR-5011-5p, hsa-miR-510-3p, hsa-miR-511-3p, hsa-miR-548az-5p, hsa-miR-548l, hsa-miR-548n, hsa-miR-548t-5p, hsa-miR-5584-5p, hsa-miR-5585-3p, hsa-miR-5692a,
hsa-miR-573, hsa-miR-574-5p, hsa-miR-580-3p, hsa-miR-6086, hsa-miR-6134, hsa-miR-619-5p, hsa-miR-623, hsa-miR-638, hsa-miR-6506-5p, hsa-miR-6513-3p, hsa-miR-656-3p, hsa-miR-658, hsa-miR-660-3p, hsa-miR-6721-5p, hsa-miR-6722-3p, hsa-miR-6727-3p, hsa-miR-6733-5p, hsa-miR-6736-3p, hsa-miR-6739-5p, hsa-miR-6742-3p, hsa-miR-6747-3p, hsa-miR-6750-5p, hsa-miR-6770-5p, hsa-miR-6783-3p, hsa-miR-6787-3p,
hsa-miR-6791-3p, hsa-miR-6802-3p, hsa-miR-6816-3p, hsa-miR-6816-5p, hsa-miR-6822-5p, hsa-miR-6823-5p, hsa-miR-6829-3p, hsa-miR-6832-3p, hsa-miR-6851-5p, hsa-miR-6852-5p, hsa-miR-6867-5p, hsa-miR-6880-5p, hsa-miR-6890-3p, hsa-miR-765, hsa-miR-766-5p, hsa-miR-769-3p, hsa-miR-7847-3p, hsa-miR-8055, hsa-miR-8062, hsa-miR-8080, hsa-miR-8485, hsa-miR-885-3p, hsa-miR-92a-3p, hsa-miR-92b-3p, hsa-miR-9500
